# nephrotic syndrome type 18

Organism: Homo sapiens
Source: Alliance of Genome Resources disease annotations
Evidence codes: IAGP association of genotype and phenotype

A familial nephrotic syndrome that has material basis in by homozygous or compound heterozygous mutation in the NUP133 gene on chromosome 1q42.

Associated genes (1):
- NUP133 (nucleoporin 133): implicated, IAGP

Identifier: DOID:0080393
Synonyms: NPHS18
Parent terms: is a autosomal recessive disease; is a familial nephrotic syndrome
